# lipoamidase activity

Organism: Canis lupus familiaris
Source: Gene Ontology annotations
Aspect: molecular function
Evidence codes: IEA electronic annotation

Catalysis of the reaction: H2O + N(6)-[(R)-lipoyl]-L-lysyl-[lipoyl-carrier protein] = (R)-lipoate + L-lysyl-[lipoyl-carrier protein].

Genes annotated directly (1):
- SIRT4 (sirtuin 4): enables, IEA

Identifier: GO:0061690
Synonyms: lipoyl-X-hydrolase
Parent terms: is a hydrolase activity, acting on carbon-nitrogen (but not peptide) bonds, in linear amides
